Organism: Homo sapiens
Source: ChEA3 tissue library, all tissues
Content: genes co-expressed with the factor in samples of this tissue

Co-expressed genes (300):
RBM4B, SEH1L, SYNPO2, TRBV15, PAFAH1B2, AGO4, COMMD10, DDX43, TRIM55, ST13P13, TEX12, LAMTOR5P1, RP11-1109M24.7, CORO1C, HNRNPA3P4, PRRG1, BPGM, CTD-2547E10.3, HMGN1P28, KIDINS220, H3-3B, DYNC2LI1, SUOX, RP13-228J13.6, DLEC1,
PTENP1, RP3-369A17.6, ZNF69, SYNJ2BP, SLFN12L, AC013399.3, TRAV12-1, ARSDP1, RP11-307A17.2, RP4-758J24.4, SETX, AP002884.2, SLC30A2, RP11-231P20.2, DHX8, NSUN3, SYCP2L, PPP3CA, MMAA, SLC25A3P2, FTH1P10, HSPE1P11, TRAK2, PPIL1, SLC25A53,
DAMA-236L13.19, PPIL4, SENP3-EIF4A1, BICC1, AC010132.11, ZZZ3, MYO18B, MDM4, YWHAQP5, DHX33, SETDB2, AP006285.1, AP006285.2, ZNF665, LCN12, RP11-229M1.2, NBPF2P, ZNF569, RP11-15G8.1, VMA12, ZNF431, ABTB3, FGGY, C2orf92, HMGB1P39,
TMEM220, TENT4B, RP11-136I14.3, SEC14L1P1, RP1-206D15.5, CSNK1A1, RNF170, ZNF841, RP11-201O14.1, CFAP20, RP11-1281K21.1, ARMC8, NSF, PTGR2, KRT31, AFG2A, SRARP, C2orf81, KRT18P63, AC097711.1, UHRF2P1, DMAC2L, SUGT1P3, PRICKLE3, NAA25,
KLHL28, STK33, CELF1, OR10AA1P, ZNF284, AP4S1, TPH2, PCDHA4, ZNF791, TCTN1, ZNF2, RP11-203I16.7, AC055733.1, ZNF544, AC016712.1, C12orf76, LYRM2, RP11-583F2.1, RP5-1000K24.2, CFAP92, GDAP2, RAB22A, DMBT1L1, FFAR4, ZNF514,
ZBTB41, RP11-325E14.2, SHMT1P1, OLA1P3, CH17-472G23.2, TMEM213, FDPSP2, AC004813.1, PAAF1, ZNF402P, USHBP1, AC016142.1, AC104981.1, AL133335.1, RP11-9J18.1, CTD-2012J19.1, AC007163.1, MRPL42, MTHFD2L, FAM86HP, AL049794.1, AC004951.5, ZNF814, GLI1, DTD2,
AC073551.1, RP11-22B10.3, STRAP, ZNF19, MOSPD2, SMIM8, RP11-340I6.6, TRIM59, LY6G6D, SLC7A5P1, BCLAF1P1, LDHAL6CP, WSB1, CCDC90B, RANBP6, RP11-624J6.2, RP11-33B1.1, PTGES3L, PLEKHG1, EXOC3L2, TRA2A, CATSPERG, TRIM73, IGHEP2, OTUD6A,
ZNF568, RP11-420K14.3, PCDHB13, EID3, CH17-60O17.11, IGHVII-44-2D, TCP1P1, ZNF674, ZNF101, ZNF8, RNF180, ZNF169, GYG2P1, OPRD1, FPGT-TNNI3K, NPFFR1, OR7E28P, ZBTB25, RP11-77H9.1, GCC2, RP11-428G5.7, CACUL1, RASA4DP, C10orf95, ZNF570,
ING3, ANKRD49, PPP5D1P, PACRGL, HAP1, CCDC30, RP11-566K19.12, CCP110, INO80D, RP11-449H3.3, FJX1, ZNF675, RP11-157L3.11, RP11-2I17.1, RP11-586D19.1, CEP15, LHFPL5, FAM114A2, LCA5, RABGAP1L, ZNF713, RSL24D1P8, CH507-42P11.2, CDS2, PMS1,
BNIP3P37, RAB27A, RO60, ADAM5, COX18, IGHV1OR15-1, RP11-294C11.4, ZNF382, ZNF235, RP11-1094M14.8, PTCD2, ORC4, DNAJC18, MAD2L1BP, NHLRC3, KMT2E, LINC02210, CCDC38, APOC1P1, GPRASP2, GABPB2, ARMC1, SFT2D3, NPM1P34, SPRYD4,
ABC7-42404400C24.1, TCF23, AC007326.1, TRIAP1, PGAM1P2, AL137860.1, TSC22D3, RP11-146E13.5, FTOP1, STPG1, SLC25A36, C1orf146, ZNF233, SCAND2P, GVINP2, MED17, DAND5, MED10, POU5F2, ZBTB8A, NDUFA7, TCEANC2, ASPA, RP11-74E24.2, RP11-420K14.6,
ZSCAN12, CDH7, PGGT1B, CCT5P1, ZNF567, ZBTB8B, ZNF726, RP11-252A24.2, WDR20, ZNF549, RP1-217P22.2, ERICH3, CDC7, PDE6A, DHPS, DZANK1, SLC26A8, CCDC77, RP11-189G24.2, CEACAM22P, TMC2, RP11-114G11.3, PIAS2, ZNF280D, VCPIP1

Transcription factor: ZNF136 (zinc finger protein 136)
